GO term: proton-transporting two-sector ATPase complex, proton-transporting domain
Species: Gallus gallus
Database: Gene Ontology annotations
Description: A protein complex that forms part of a proton-transporting two-sector ATPase complex and carries out proton transport across a membrane. The proton-transporting domain (F0, V0, or A0) includes integral and peripheral membrane proteins.
Identifier: GO:0033177
Parent terms: is a membrane protein complex; part of proton-transporting two-sector ATPase complex
Child terms with annotated genes: proton-transporting V-type ATPase, V0 domain (10)
Aspect: cellular component
Evidence codes: IEA electronic annotation

Genes annotated directly: part of, IEA (5):
ATP5G1, ATP5G2, ATP5G3, ATP6V0B, ATP6V0C

Further genes annotated to more specific terms (8):
ATP6V0A1, ATP6V0A2, ATP6V0A4, ATP6V0D1, ATP6V0D2, ATP6V0E1, RNASEK, TCIRG1
